# GDP binding

Organism: Aspergillus nidulans FGSC A4
Source: Gene Ontology annotations
Aspect: molecular function
Evidence codes: IEA electronic annotation

Binding to GDP, guanosine 5'-diphosphate.

Genes annotated directly (1):
- rai1: enables, IEA

Identifier: GO:0019003
Parent terms: is a guanyl ribonucleotide binding; is a anion binding
